Organism: Homo sapiens
Source: Harmonizome dataset MiRTarBase microRNA Targets
Set type: microRNA
Association: target gene-microRNA associations from low-throughput or high-throughput microRNA targeting studies
Measurement: association by data aggregation

Genes (3):
HPS3, RPS27, TMEM25

Set: hsa-miR-636
microRNA 636. microRNAs (miRNAs) are short (20-24 nt) non-coding RNAs that are involved in post-transcriptional regulation of gene expression in multicellular organisms by affecting both the stability and translation of mRNAs. miRNAs are transcribed by RNA polymerase II as part of capped and polyadenylated primary transcripts (pri-miRNAs) that can be either protein-coding or non-coding. The primary transcript is cleaved by the Drosha ribonuclease III enzyme to produce an approximately 70-nt stem-loop precursor miRNA (pre-miRNA), which is further cleaved by the cytoplasmic Dicer ribonuclease to generate the mature miRNA and antisense miRNA star (miRNA*) products. The mature miRNA is incorporated into a RNA-induced silencing complex (RISC), which recognizes target mRNAs through imperfect base pairing with the miRNA and most commonly results in translational inhibition or destabilization of the target mRNA. The RefSeq represents the predicted microRNA stem-loop. [provided by RefSeq, Sep 2009] (NCBI Entrez Gene Database, 693221)
Link: http://mirtarbase.mbc.nctu.edu.tw/php/detail.php?mirtid=MIRT039575
